Disease: Van Maldergem syndrome
Species: Rattus norvegicus
Database: Rat Genome Database disease ontology annotations
Description: A syndrome characterized by facial abnormalities such as telecanthus, epicanthus, broad flattened nose, large inverted W-shaped mouth and malformed ears, malformed extremities such as camptodactyly, clinodactyly, interdigital webbing and joint hyperlaxity and mental retardation.
Identifier: DOID:0060238
Synonyms: cerebro-facio-articular syndrome; cerebrofacioarticular syndrome; cerebro-facio-articular syndrome of Van Maldergem; Van Maldergem Wetzburger Verloes syndrome
Parent terms: is a autosomal recessive disease; is a intellectual disability; is a syndrome; is a Congenital Foot Deformities; is a Congenital Hand Deformities; is a Joint Instability; is a Multiple Abnormalities; is a Craniofacial Abnormalities
Child terms with annotated genes: Van Maldergem syndrome 1 (1); Van Maldergem syndrome 2 (2)
Evidence codes: ISO sequence orthology

Genes annotated directly (2):
- Dchs1 (dachsous cadherin-related 1): ISO from CTD PMID:24056717
- Fat4 (FAT atypical cadherin 4): ISO from ClinVar PMID:24033266; ISO from CTD PMID:24056717

Further genes annotated to more specific terms (1):
Bcl10
